microRNA set: directional locomotion (GO:0033058)
Species: Rattus norvegicus
Database: miEAA, GO Annotations indirect mature

microRNAs (2):
rno-miR-132-3p, rno-miR-139-5p
